Organism: Aspergillus nidulans FGSC A4
Source: Gene Ontology annotations
Aspect: molecular function
Evidence codes: IEA electronic annotation

Genes annotated directly (1):
- ANIA_01945 (putative haloacid dehalogenase-like hydrolase): enables, IEA

GO term: pyridoxal phosphatase activity
Catalysis of the reaction: pyridoxal 5'-phosphate + H2O = pyridoxal + phosphate.
Identifier: GO:0033883
Parent terms: is a phosphatase activity
